# Piriform-amygdalar area, pyramidal layer

Organism: Mus musculus (genes given as human orthologs)
Source: Harmonizome dataset Allen Brain Atlas Adult Mouse Brain Tissue Gene Expression Profiles
Set type: tissue
Association: gene-tissue associations by differential expression of gene across tissues
Measurement: gene expression by in situ hybridization

High expression (1234):
SBSN, PSMB5, SLC2A10, SPACA1, INTS6L, GTF2F2, SF3A1, TYROBP, PLSCR3, S100A5, DUS1L, FNDC3A, THOC3, PTBP3, MELK, RNF130, AP4S1, QSOX2, AFG3L2, ANKS4B, CYP1A2, GARS1, TRUB1, USP10, FILIP1,
PCSK9, ERC2, SLC35E1, SAA1, CLDN19, TRMT2A, MED30, RASGEF1A, KIF23, PRKAR1B, NLGN2, PPP2CA, PRR3, SHPK, IL21R, KNG1, EFNA1, EIF4G3, TRAF1, ELK3, HINT2, TFPT, UBIAD1, CSTPP1, CNGA2,
TAS1R2, ESRP1, CD2BP2, CCDC169, PRPH2, SNX12, UBQLN4, NEURL1, NEURL4, FBXO45, RHOBTB2, TRMT5, PRPH, RNF25, ANKRD46, EIF2B2, RAB11FIP3, SIRT7, SLITRK5, GOLM2, BCCIP, NDUFAF3, PIF1, YJU2, ABCA8,
FNDC7, NPBWR1, NUDCD3, IFT122, CENPT, ARSB, SEPTIN5, FBXO16, PRKRIP1, SELE, ASH1L, CENATAC, XRN1, FNBP4, BCORL1, PPOX, CCNY, DHX34, BOP1, RTN1, ABCA3, GABRB1, PLCZ1, DNA2, FNDC4,
ANKZF1, NOL11, RIBC2, OTOL1, CFAP20, VASH1, SLCO2B1, SELENOT, PKM, SEPTIN6, ZFAND3, FANCE, ITGB8, PTX3, NDN, IKZF3, EIF4G2, ASIC2, MRPL44, SERP2, BSN, MTCL3, KCTD18, YLPM1, RAC1,
IL1RAPL1, PAK3, NIPBL, TSSK2, PEX3, ZNRF2, CRIPT, CASP3, AASDH, SNX17, RBM26, ARHGEF9, WDR43, FSCN1, FEM1A, PRR12, XRCC6, SMARCC1, EMC3, HBS1L, ARF4, UCMA, EPHA6, RTN4RL1, MMP12,
PDZD11, SYT17, SIKE1, APOB, RNF214, OTULINL, NELL2, CNOT9, CNOT1, ZNF366, RCC1, ERF, NCBP1, SYT13, COL7A1, DNAJC10, TBPL1, SOCS5, C11orf58, SHMT1, E2F4, RPRM, PPM1J, SPHKAP, FAM110A,
VPS26B, PIGA, LSM12, H2BC10, LRRC42, YPEL1, KRT12, CNOT3, MED10, TIMM17B, ZNF706, ST14, SLC30A3, PUM3, CCDC59, TRMT1, CPNE6, EIPR1, FSTL3, DPY30, CAMK2D, GTF2F1, EIF3B, GAPVD1, DRP2,
HNRNPUL2, MED24, TMUB2, PCNX1, MAP2, SCGB3A2, SOX8, TMEM11, TMEM40, CIMAP1D, PPIA, KBTBD7, ACTL6B, COMMD10, TMEM68, GCC2, MEIG1, TMLHE, GNB1, SPPL3, NT5DC2, CENPN, AK9, DNAAF3, HNRNPD,
IL27, PLSCR4, RPS6KB1, PLD3, TXNDC9, PNISR, PGBDF, CNBP, CORO1A, RGL1, CYP8B1, GPRIN1, TERF1, ARHGDIA, PSMA1, SWSAP1, SLC25A44, ATP6V0A2, AGTR1, FBH1, MATK, SQOR, HSPB7, FASLG, ABHD14B,
STX12, SLC25A14, ALKBH2, MARK3, CRACR2A, WSB2, CNTD1, APLN, TPP1, KCNF1, CA8, EIF2AK3, FCSK, COL4A1, P4HA2, TIA1, GLB1L2, ATP6AP1, DMBT1, TRAFD1, TRPC4AP, IL24, COL25A1, GINS3, COCH,
MYBBP1A, ALDH18A1, PRKCZ, ZNF395, SOX18, DAB2IP, SH3PXD2B, KIF11, EML6, MAGI3, TFEB, EPB42, FAM241B, KLK12, PHTF2, PICK1, PXN, CCNE1, ZNF335, DDX54, ANKRD39, CHCHD6, THEMIS, SLC25A26, GSPT2,
ELOVL4, GDF9, SIX1, PCDHB1, MPDU1, KLHL20, NOP16, MPP2, LARS1, LGALS3, CAMK2B, MICAL3, TCEAL5, GIT1, CCDC39, PBX2, IFT172, GLCE, DUSP29, MBLAC2, NKAP, EMID1, GNAT3, PHYHIP, SHMT2,
CRTAP, SEC22A, GORAB, CROCC, PGBD5, BID, SLC25A36, HPS1, ZNF280B, WDR18, LYPD1, SPMIP3, UPB1, ZKSCAN8, EIF3D, KRI1, PRKD2, AK5, CRAMP1, EIF4E3, ERICH1, NPEPPS, RCC1L, C9orf85, SHTN1,
S1PR4, CXCR6, CPD, COMMD3-BMI1, SLC25A35, PACSIN1, POP5, MARCKSL1, MARVELD3, KLF5, KYNU, METRNL, APOBEC3B, MYH14, HOXD1, ANKRD26, QTRT1, NCOA2, SLC25A22, PTRH2, ZBTB38, INTS13, ARGLU1, IFT52, FBXO6,
IRF4, NUP43, PDZRN4, PLXND1, ARHGEF5, CDHR5, CDON, BFAR, MDP1, CMPK1, LIPG, BZW1, SMPDL3B, PDC, MAP9, CHIA, OPRK1, MACIR, MAJIN, AP3M2, TECPR2, CYFIP2, PEA15, AIRE, CSRNP1,
AP3S1, TRIP13, ZNF483, NRTN, NLGN3, CWC27, SH2B1, WDR37, SLC26A2, RPS7, HDAC4, LIME1, MYO5B, ENTPD1, PSD, CAMK2G, EPM2A, DGLUCY, MMRN1, MAPK8IP1, CDK7, ENTPD7, ECSCR, BCL2L11, B4GALT6,
NUCB2, CTBS, DERL1, CCL4, ROR1, TMEM52B, ARHGEF12, GRHL1, PXDN, SLC2A3, ATG16L1, MADD, MACO1, CEP55, CTR9, KRAS, BKGD, RAB23, TRPA1, AP2S1, CCDC80, NKAIN2, TCEAL9, CHRM1, CNPY3,
ERGIC1, CABIN1, MVP, BEX1, WDR47, GORASP1, RBM41, USH1C, MYH3, ADGRB3, ZFP92, PALMD, TSPAN7, DHX30, GRIPAP1, PTPRK, TCEAL6, CYP3A5, FAM171B, ERO1A, CLSPN, NARS2, ABCG8, KLK7, NAGK,
FBF1, ESPNL, NEGR1, LPCAT3, FUT2, POGLUT2, PKIG, RCOR1, ZBTB17, SYCP2, SLC36A3, GAL3ST4, NFU1, CFAP53, UBL4A, ZBTB48, GAB3, UPK3B, GABRA3, SMPD4, LMBRD2, FAM120A, ANKRD10, GRXCR2, DPCD,
WDR13, FBXO46, ILKAP, LILRA5, OGFOD1, CRISP2, ZNF367, JUNB, TCP1, ZDHHC6, SEC16A, MRPS16, RRP7A, RNF121, CIAO3, ATXN1, PTPRS, SPATA32, PRRG2, ADGRA2, SERTAD3, EPHA3, BRD7, ATP1A1, MDFIC,
ATXN3, FER, C6orf141, PDGFA, PCDH11X, ELOC, TFF3, ZCCHC3, DUSP4, RUNX3, EMC4, SMAD3, ARHGAP23, LIMD2, E2F2, CCDC148, CNOT6L, PLPBP, SUN2, CRACR2B, RAPGEF4, PLPPR1, LIM2, ARHGEF25, PDE6D,
MCUR1, GARIN5A, TAS2R42, ACTR1B, LANCL2, MACC1, MTFP1, CELF3, POLL, MPST, MCRS1, MYT1L, HSD17B4, HTR3A, SEC63, NOAZFP, MTMR12, BTN1A1, WBP2NL, PSMD11, HSD17B10, SEZ6L, ACVR2A, PSPH, IFT20,
PIBF1, XRN2, PADI4, RNF224, MEGF8, SSTR5, GLOD4, SH3BP1, SUGP2, MRPL36, CD274, STN1, CFAP68, BANP, TMEM38A, PPP6R3, CRISPLD1, DDA1, AFF3, FAM219B, UBE2Q1, OLA1, DENND1C, BMPR2, COMMD2,
KDM6B, CUL9, LAT2, RPAIN, RNF2, NRROS, XDH, ERLEC1, MED17, IL25, LRP11, EIF4G1, RAI1, PCGF5, ATP6V0C, CD96, ANKRD49, LHFPL1, CCNB1, CHEK1, SPTLC1, SGSM2, ZC3H3, TAS2R39, AP2A2,
TSPAN13, PFKFB4, MORN3, UHRF2, UGP2, AEBP2, CARM1, CRY2, TAX1BP3, LCOR, MZB1, ADAMTS18, LRRC56, GJB2, SUPT5H, LRRC41, WAC, REEP6, MMP3, MAFF, CAMK1, PTPN6, LKAAEAR1, GEMIN8, RPP25L,
RGL2, TBC1D13, CRTC2, RETREG3, RFX3, APBB1, SLC19A3, MMP20, EIF4EBP2, TMEM121B, CFAP276, SAP130, DHRS11, DZIP1L, PPP1R2, TSPYL1, LRRIQ1, MRPS31, PPP1R9B, TEK, NRG2, LECT2, STOM, DKC1, FFAR2,
ACTR2, YIPF5, R3HDM1, COPS8, HMG20A, GTF2E1, BLTP2, PRR23A, FLOT2, UNC13B, ATP6V1C1, ALG14, EIF4EBP1, LYPLAL1, BUD13, SMOC1, TMEM35A, FYCO1, LRAT, GNAT2, KLB, AP3B1, RREB1, NVL, GMPR2,
HAUS8, LOC100130301, TSPAN5, MED26, LAMB3, CRY1, NANOS2, RAD54L, GIPC1, NIBAN1, PDCD4, ACVR1C, NMD3, CASKIN1, SCFD2, KDELR1, RHBDD1, ANGEL2, C10orf71, GCM2, TPM3, RAB12, YAP1, HLCS, FBXO34,
DDI2, CER1, DNAJB11, TM4SF5, CUL1, EPHA5, STAU2, RHOU, SPMIP10, LTK, DLGAP1, NTMT1, EMP3, USP46, ZNF420, MDH1, ATP2B2, C12orf56, NFXL1, TMC3, DNAL1, SKIC2, TMEM263, QTRT2, HGFAC,
BTBD9, MPHOSPH6, PRR14, C1QBP, WDR45B, GAPDHS, STIM1, CSMD1, CEP15, HSD17B14, LEFTY1, STAC2, AJAP1, RIOK2, ZNHIT6, NMT2, SNN, METAP2, ADORA2B, SLC39A10, CFAP299, ZCCHC9, TAFA2, BTBD7, SELENOW,
C19orf25, ANKRD9, RFC5, MANBAL, PDZRN3, VMA22, MSX2, RBM10, MYSM1, GTF2A2, FBXL16, TM4SF4, OLFML3, VIL1, SCN3B, NUCKS1, RMND1, TMEM183A, SERPINA6, SLC35A4, SLC7A14, OSGEP, PODNL1, ACKR1, FANK1,
CREM, SCEL, GAL3ST3, CDRT4, DMWD, ENTR1, MAPK10, ITPA, ADCY9, EXOC3L1, NTAN1, HPCAL4, TSR3, MIS12, TRIAP1, FANCI, ABL1, KASH5, OAZ3, UNC5D, SOFU1, SEC23IP, DAB1, NUDT3, C2orf68,
USP30, HEXA, PADI6, KRCC1, SNAI2, NUP62, CRTC1, IP6K2, AHSG, TXNL4B, TBCCD1, FOXJ3, ENSA, ARFGAP1, NR2F1, MAP3K12, TSC22D2, KDM6A, NADK, SDC3, HINFP, AQP3, HEYL, CDO1, CEP72,
YIPF4, MTMR4, FSD2, NUB1, CTU1, ITPRIPL1, TPK1, NECAB3, G6PC2, GABRB3, ACTR3, GZMA, PI4KA, LSR, TMEM39B, PDK1, ZNF18, KRT1, AGK, TBC1D32, ATAD1, RGS7, NLRP6, HES5, GSG1L,
SLC75A1, ACBD6, PPM1G, LIPT2, APIP, ELK1, CD247, ZC3H12B, XKR8, C3orf18, NLRP5, SESN3, CASP7, SWI5, RBM34, POMK, BROX, CBR1, TNNT3, FOXD2, SFTPA1, ANKS1B, ZDHHC8, RASAL2, GGT1,
LARP1, NAA40, MPZL2, C5orf52, PRPF19, ABL2, PNRC2, TBX19, KRT77, LDHA, METTL13, STYK1, WNT8A, FGD2, ACTC1, BPTF, AP1S1, PATZ1, VANGL2, HEATR3, XYLB, AXL, DCUN1D3, RPS24, CRP,
CSF3R, RRAD, CCR8, BCL9L, NCKAP1, LMO7, SLC25A21, CD28, PLK5, UBQLN3, FILIP1L, TLX1, PPP1R1B, TRIML1, MEF2B, CRNKL1, PAOX, FAM178B, AGPAT1, SDCBP2, SPMIP8, TNFAIP3, ASF1B, CCDC181, IGBP1,
C11orf97, ERN2, PUS10, CIMAP2, HSF1, RNF185, IL18, ANK3, CDH16, GBP7, ZFP37, A1CF, MAN2B1, CEL, TGM5, CAV1, RDH12, TRIM25, AKAP11, AP2M1, DRC1, PWP1, SLC4A10, HIGD2A, LITAF,
HELB, VNN1, JAG1, PRKCG, ANTXR2, SH3KBP1, CCT2, NANP, ABCC1, CXCR5, REEP5, BMP3, ZP2, CBR4, C1QTNF2, C4orf17, GNG7, MAP4K1, TFAP2B, SPRYD4, MTARC2, PKIA, PRKAB1, ATG13, SLC52A2,
PAX9, POLR2K, CAMK1D, GPS2, DNASE2B, ESS2, GDF6, MAPK9, CCND2, DACH1, PREX1, TRIM24, LYSET, MINDY2, ELMO3, ZSWIM3, TMEM119, SHCBP1L, HSPA14, AMIGO3, GMDS, LPAR4, SLC16A14, F13B, RAD18,
CMTM4, CPLX4, CNOT8, DDN, CRIM1, CADM2, ACTN1, ZNF436, BDKRB2, ZHX2, DPM2, ZNF668, IRX6, ZNF697, CHST1, ALG9, UQCC4, POFUT4, JPT1, LRRC57, MCHR1, AP3M1, PITX3, SIN3B, FBLIM1,
PPP1R12A, RALGPS2, PGM2L1, CDK19, TERB1, RIN1, TFAM, ATP6V0B, RBM15, SPATA2L, NLRP4, VPS26C, TTC14, MUCL3, FBXO28, RNPEPL1, ERLIN2, ZBTB35, GTF3C1, MRPS18C, MAN1B1, PAICS, GLMP, PLIN2, BAZ1A,
SLC23A1, KCNV2, WFS1, UGGT2, STUB1, TMEM168, LAIR1, N4BP2L1, RSPO3, ATP2B4, GTF3C4, SIGLEC10, EIF5A, SPATS2, ADGRF3, LRFN5, TMEM205, LTBP4, TRAM1, RTL3, PARP14, SKP1, ITGB3, GLE1, NSUN7,
LOC728763, PXMP4, ORC6, NINJ2, ZAR1, STK32C, TMEM98, MAPRE1, NANS, JUND, HPDL, OXTR, ECHDC2, FAM162A, SLC15A2, FGF13, CA1, AK8, NPVF, FAM76B, ANKRD6, ABTB1, PROZ, UBE2O, MBD1,
CPT1C, MIOX, PALM2AKAP2, UNC119, SLC25A23, OLIG2, SH3PXD2A, CBL, ANKRA2, BNIP2, GNB5, NPTX1, ADCY6, SFXN2, DYRK1A, TPRG1, TTC28, RMP64, ARMC7, PCSK2, PRKCQ, SLK, PNMA2, HHAT, DCTPP1,
MTERF1, ULBP1, MATN1, CXCL16, RITA1, MBOAT7, DPM1, NEDD8, ITPRID1, NEIL3, IFIT1, TRA2A, LSG1, YBX1, XPOT, URB1, DSC3, AUP1, ARHGAP39, RALGAPB, SYT14, TSPOAP1, TDRD5, PKP4, DCT,
KCNE2, MPIG6B, CD40, GALK2, TOX4, GINS4, SCN2A, PAK1, INPP1, EFCAB6, MTSS2, SORBS2, NLE1, NUDT21, LPL, MOCOS, TRANK1, HS3ST1, HMX2, GPA33, RTBDN, NAGA, IL18BP, SPEG, LARS2,
BIRC5, PID1, PECR, UBL4B, RPS6KL1, FUT4, CHID1, FRMD4A, ZFP57, GRIP1, EIF3G, BTK, RILPL2, HACL2, SSH2, CELF5, SDCCAG8, HOXC12, GRIA2, SSR3, AOAH, CCDC17, REV1, SYNE4, SULT6B1,
ARRDC2, ABHD2, LOXL4, EFCAB11, PPP1R7, RPUSD1, TOX3, CCDC28B, OSGIN1

Low expression (377):
MLPH, PIGT, CDT1, SIX6, OTX1, CLEC14A, THY1, CHCHD3, HSPA4, CENPO, KIF5A, DTWD2, ACADM, MPPE1, SEC61B, SCARF2, SC5D, CYP27A1, SAMD3, DDRGK1, CNPPD1, SIRT2, RNF112, ISY1-RAB43, DCDC2,
AZIN2, TMED4, KIF13A, NPDC1, VSIG2, GBP3, DNAH7, EMB, ANKRD24, TULP3, ACAD9, SCN4B, TAS2R13, IK, NKTR, HADHB, GPANK1, GHITM, ZMYM5, EIF2S2, FBXW5, TMT1A, SERPINA11, CLPB, GUCD1,
CDR2L, PLAAT1, ENPP2, CPEB2, IGSF5, KIF16B, TNRC6A, TPRKB, SNUPN, COPA, DMAP1, OLFM4, CIZ1, CLTRN, PNN, ZNF385A, MCUB, TJP3, ARFGEF3, SOD3, CYCS, TCHP, HSP90B1, KIAA0513, RALGDS,
NOC2L, ANXA5, IMMP2L, NUDT18, DBR1, CAVIN4, IDH3B, TTLL10, ELOVL5, ARHGEF10L, TNS1, SHD, PFDN5, ATP6V1A, LCN9, SEC24C, KCNH8, ZNF449, CLDN5, DNAJC11, DEPTOR, DNAJB8, OAT, UQCR10, CFH,
HSPG2, SCNM1, OR1J1, PDE6B, COL11A2, CMC1, STK33, CYB5D1, PCBD1, ARFGEF2, BEND3, NBEAL2, TPST2, DNAJC5B, ZNF726, HIPK2, UBA3, BBC3, LSM14A, KLHDC8A, ESAM, MAP1LC3B, TIFA, SAMD10, NENF,
ZBTB45, ALDH2, CLDND1, PSAT1, EMC8, MAP7D2, SZRD1, ZMYND19, GM2A, CLVS1, C1orf50, GDPD4, C1QL4, OR13A1, SLC25A42, SYT15, TMEM132C, CDC50A, AK7, OR51E1, EYA4, RBMS1, PIEZO1, RHOA, NR5A1,
KCTD8, SPTAN1, PARP3, METAP1D, SPOP, TRIP4, OR7C2, SLC27A4, MOCS2, DYRK1B, IDH1, PACC1, BMF, ZCRB1, DAAM1, LRRC45, ABHD14A, VAMP2, NDUFAB1, RPAP1, PROM1, CNTNAP2, BCLAF1, ATP5F1A, SLC16A1,
RABAC1, TOMM40L, CFAP161, TRAP1, GPATCH11, ADAM7, PNPLA6, OR52B4, ITGAX, SBF1, SPATA7, CHRNE, SQLE, PRKCB, CP, LYZ, VAT1, CNN3, LPAR6, H2BC4, TNXB, OR10J5, STARD5, CAPN2, TMEM81,
CCT7, OBI1, SLC28A3, HJURP, CYP2F1, SART1, INPPL1, TMEM234, HPF1, MAGED1, SOD1, TREX2, NDRG1, ICAM1, OR52L1, ICMT, NPC1, PHLPP1, INAVA, CLEC10A, GNAS, NSUN3, SNX19, PRDX1, DLAT,
AVPR2, HAPSTR1, PLCE1, DSCC1, PLSCR5, EIF3E, CLDN7, FNTA, MBNL1, AKAP12, RPL15, FAF2, SPESP1, KLHL1, LAMC1, RBM48, RRM1, TMEM250, GPR37L1, RNF128, PEX13, DCAF8, PIAS2, CCP110, CLDN4,
CAVIN1, DDIT3, PYGB, ERICH6B, TRIM50, FOXJ1, CXCL12, VAPB, SHE, TPD52L2, LHFPL6, ISCU, FNBP1, WDFY3, GSTZ1, CENPF, MAP1A, IFT27, OSTF1, FBXO3, PSMA8, VEGFB, COL1A2, CDH5, GLI2,
GRIN1, MYF5, ACSL6, IL1B, IDH3G, LY6E, NOD1, LGR6, CAPN5, HLX, UGT8, MTSS1, STK11, C9orf72, C2CD4A, TAGLN3, TPO, SHC1, AARS1, PPM1N, VEZF1, SLC35B1, PCGF2, COPS5, TMX3,
HSPA13, TLCD3B, OSBPL5, SLC18A2, DOK7, ADCK5, PEX16, TALDO1, NDE1, EEIG1, CCSER1, RP9, H4C16, ACBD3, AKAP8L, CHCHD10, SMIM14, WRAP73, FADS6, OSBPL7, RPL28, HPSE, TTLL9, CENPI, NDOR1,
LPAR1, DDR1, MIER1, FBXO33, SCARB2, PLPP7, CLSTN2, ISG15, GP2, DOCK11, LYNX1, SACM1L, ATP1B3, RGS5, ABCA7, KARS1, GPR161, TMEM169, EIF4A2, REPS2, MAP2K7, BCL6B, TOM1L2, PHC2, GRAMD2B,
STK25, SLC25A39, RSPO1, HADHA, UBD, SLC38A2, FAM209B, LPIN1, ZNF260, ATP8B1, SLC25A10, PEX7, OPTC, USHBP1, ZSCAN29, CMPK2, KCNC2, MAP2K4, SETBP1, OMP, EFTUD2, ARRB2, SUCLG1, BTF3L4, COL4A3,
ZSCAN5B, CYB561D1
